dynein complex (GO:0030286)
Homo sapiens, miEAA, GO Annotations indirect mature

microRNAs (228):
hsa-let-7a-5p, hsa-let-7b-5p, hsa-let-7c-5p, hsa-let-7d-5p, hsa-let-7e-5p, hsa-let-7f-5p, hsa-let-7g-5p, hsa-let-7i-5p, hsa-miR-101-3p, hsa-miR-106a-5p, hsa-miR-106b-5p, hsa-miR-10b-3p, hsa-miR-1199-3p, hsa-miR-122-5p, hsa-miR-1238-5p, hsa-miR-1273h-5p, hsa-miR-1285-5p, hsa-miR-129-5p, hsa-miR-1301-3p, hsa-miR-130a-3p, hsa-miR-130b-3p, hsa-miR-148b-3p, hsa-miR-149-3p, hsa-miR-149-5p, hsa-miR-17-3p,
hsa-miR-17-5p, hsa-miR-181a-5p, hsa-miR-181b-5p, hsa-miR-181c-5p, hsa-miR-181d-5p, hsa-miR-1827, hsa-miR-183-3p, hsa-miR-1908-3p, hsa-miR-1910-3p, hsa-miR-1910-5p, hsa-miR-1911-3p, hsa-miR-1972, hsa-miR-19a-3p, hsa-miR-19b-3p, hsa-miR-203a-3p, hsa-miR-205-3p, hsa-miR-20a-5p, hsa-miR-20b-5p, hsa-miR-21-5p, hsa-miR-221-3p, hsa-miR-221-5p, hsa-miR-2278, hsa-miR-25-3p, hsa-miR-29a-3p, hsa-miR-29b-2-5p,
hsa-miR-29b-3p, hsa-miR-29c-3p, hsa-miR-301a-3p, hsa-miR-301b-3p, hsa-miR-30b-3p, hsa-miR-30c-1-3p, hsa-miR-30c-2-3p, hsa-miR-3122, hsa-miR-3129-3p, hsa-miR-3136-3p, hsa-miR-3148, hsa-miR-3160-3p, hsa-miR-32-5p, hsa-miR-326, hsa-miR-328-3p, hsa-miR-335-5p, hsa-miR-34b-3p, hsa-miR-3613-3p, hsa-miR-3614-5p, hsa-miR-3616-5p, hsa-miR-3622a-3p, hsa-miR-3622b-3p, hsa-miR-363-3p, hsa-miR-3646, hsa-miR-3664-3p,
hsa-miR-3666, hsa-miR-367-3p, hsa-miR-3689a-3p, hsa-miR-3689b-3p, hsa-miR-3689c, hsa-miR-3689d, hsa-miR-374b-3p, hsa-miR-375-3p, hsa-miR-377-5p, hsa-miR-382-5p, hsa-miR-3913-5p, hsa-miR-3924, hsa-miR-3927-3p, hsa-miR-3929, hsa-miR-3942-3p, hsa-miR-3960, hsa-miR-409-5p, hsa-miR-425-3p, hsa-miR-4269, hsa-miR-4279, hsa-miR-4295, hsa-miR-4433a-3p, hsa-miR-4451, hsa-miR-4452, hsa-miR-4458,
hsa-miR-4467, hsa-miR-4468, hsa-miR-4478, hsa-miR-4481, hsa-miR-4487, hsa-miR-4500, hsa-miR-450a-1-3p, hsa-miR-4514, hsa-miR-4524a-3p, hsa-miR-454-3p, hsa-miR-455-3p, hsa-miR-4645-5p, hsa-miR-4649-3p, hsa-miR-4650-3p, hsa-miR-4650-5p, hsa-miR-4658, hsa-miR-4673, hsa-miR-4680-3p, hsa-miR-4692, hsa-miR-4695-5p, hsa-miR-4710, hsa-miR-4722-5p, hsa-miR-4726-3p, hsa-miR-4728-5p, hsa-miR-4733-3p,
hsa-miR-4745-5p, hsa-miR-4756-3p, hsa-miR-4758-5p, hsa-miR-4767, hsa-miR-4768-3p, hsa-miR-4789-5p, hsa-miR-4795-5p, hsa-miR-4797-5p, hsa-miR-485-5p, hsa-miR-496, hsa-miR-499a-3p, hsa-miR-499b-3p, hsa-miR-5007-5p, hsa-miR-500a-3p, hsa-miR-500a-5p, hsa-miR-503-5p, hsa-miR-506-5p, hsa-miR-510-3p, hsa-miR-510-5p, hsa-miR-5100, hsa-miR-515-5p, hsa-miR-5186, hsa-miR-519a-3p, hsa-miR-519b-3p, hsa-miR-519c-3p,
hsa-miR-519d-3p, hsa-miR-519e-5p, hsa-miR-526b-3p, hsa-miR-544a, hsa-miR-548a-3p, hsa-miR-548ae-3p, hsa-miR-548ah-3p, hsa-miR-548aj-3p, hsa-miR-548am-3p, hsa-miR-548aq-3p, hsa-miR-548ar-3p, hsa-miR-548az-3p, hsa-miR-548e-3p, hsa-miR-548f-3p, hsa-miR-548j-3p, hsa-miR-548x-3p, hsa-miR-558, hsa-miR-5582-5p, hsa-miR-5583-5p, hsa-miR-5682, hsa-miR-573, hsa-miR-582-5p, hsa-miR-585-5p, hsa-miR-6074, hsa-miR-6086,
hsa-miR-6089, hsa-miR-6134, hsa-miR-615-3p, hsa-miR-6499-3p, hsa-miR-6500-3p, hsa-miR-651-3p, hsa-miR-6511a-5p, hsa-miR-6513-5p, hsa-miR-6516-5p, hsa-miR-655-5p, hsa-miR-659-3p, hsa-miR-665, hsa-miR-6715b-5p, hsa-miR-6740-5p, hsa-miR-6746-5p, hsa-miR-6765-3p, hsa-miR-6771-5p, hsa-miR-6779-5p, hsa-miR-6780a-5p, hsa-miR-6782-3p, hsa-miR-6785-5p, hsa-miR-6788-5p, hsa-miR-6790-5p, hsa-miR-6799-5p, hsa-miR-6808-5p,
hsa-miR-6831-5p, hsa-miR-6840-3p, hsa-miR-6851-5p, hsa-miR-6871-3p, hsa-miR-6880-5p, hsa-miR-6883-5p, hsa-miR-6884-5p, hsa-miR-6893-5p, hsa-miR-7106-5p, hsa-miR-7155-3p, hsa-miR-7160-5p, hsa-miR-759, hsa-miR-767-5p, hsa-miR-7703, hsa-miR-7847-3p, hsa-miR-7855-5p, hsa-miR-8072, hsa-miR-8073, hsa-miR-8081, hsa-miR-887-5p, hsa-miR-892c-5p, hsa-miR-92a-3p, hsa-miR-92b-3p, hsa-miR-93-5p, hsa-miR-940,
hsa-miR-942-5p, hsa-miR-96-5p, hsa-miR-98-5p
